Organism: Xenopus tropicalis
Source: Gene Ontology annotations
Aspect: cellular component
Evidence codes: ISS sequence or structural similarity

Genes annotated directly (1):
- mapre1 (microtubule associated protein RP/EB family member 1): located in, ISS

GO term: cortical microtubule cytoskeleton
The portion of the microtubule cytoskeleton that lies just beneath the plasma membrane.
Identifier: GO:0030981
Parent terms: is a cortical cytoskeleton; part of microtubule cytoskeleton
